Gene set: PMC9019091-41467 2022 29577 MOESM8 ESM.xlsx-GP1 proteins-GP1 Up-Regulated Proteins
Species: Homo sapiens
Database: Enrichr library Rummagene signatures
Study: PMC9019091
Set type: gene sets mined from supplementary tables of open-access papers
Resource: https://rummagene.com/

Labelled up (653):
AACS, AAK1, AAMP, ABCC1, ACAP1, ACBD3, ACP2, ACSL4, ADA, ADAM15, ADAMTSL4, ADGRE2, ADGRE5, AGFG1, AIF1, AKAP13, ALG3, ALOX5, ALOX5AP, ALYREF, AMPD3, ANGPTL4, ANKLE2, ANKRD22, ANXA2,
ANXA2P2, APBB1IP, APMAP, APOBEC3B, APOBEC3D, APOBEC3F, APOBEC3G, APOBEC3H, APOE, APOL1, APOL2, ARFGEF3, ARGLU1, ARHGAP18, ARHGAP25, ARHGAP30, ARHGAP4, ARHGAP45, ARHGAP9, ARL6IP5, ARPC1B, ARPP19, ARRB2, ASNS, ATG12,
ATG4C, ATP2A3, ATXN2L, AVL9, B4GALT1, B4GALT7, BASP1, BCAT1, BCS1L, BET1, BIN2, BNIP2, BPNT1, BTF3L4, C1GALT1, C1QA, C1QB, C1QC, C1R, C1S, C4BPA, C5, C5AR1, C7, C8B,
C8G, C9, CALR, CALU, CANT1, CAPN6, CARD11, CARD9, CASP1, CASP3, CASP4, CASP5, CBFB, CCDC43, CCDC88B, CCDC90B, CCNL1, CD151, CD163, CD2BP2, CD300A, CD38, CD40, CD44, CD47,
CD63, CDA, CDC123, CDC27, CDCP1, CDV3, CHERP, CHMP4B, CHMP4BP1, CHST14, CLASP1, CLEC11A, CLIC1, CLU, CNNM3, COPS7B, CORO1A, COX19, COX20, CPB2, CPOX, CPSF7, CRP, CRTAP, CSK,
CTHRC1, CTSG, CTSZ, CYBB, CYLD, CYRIA, DAD1, DCK, DEF6, DEGS1, DERL2, DHCR24, DIABLO, DIPK2A, DLGAP4, DNAJB9, DNAJC5, DNM3, DNMT1, DOCK10, DOCK2, DOK3, DPYD, DRG1, DTX3L,
DUSP12, DYNLL1, ECM1, EDC4, EDEM3, EFEMP1, EFEMP2, EFHD2, EGFR, EHBP1L1, EIF2S2, EIF3H, EIF4E3, ELOVL5, EMC2, EMILIN2, EMP3, EPS8L3, ERGIC2, ERGIC3, ERO1A, ESYT2, EVI2B, EVL, EXOC5,
F13A1, F2, FABP7, FBN1, FCGR1A, FCGR1BP, FCGR2A, FCGR2B, FCGR2C, FCHSD1, FERMT3, FGA, FGB, FGG, FHL2, FKBP10, FKBP11, FMNL1, FNBP1, FNDC3B, FSTL1, FTSJ3, FUT8, FYB1, G3BP2,
G6PD, GAL3ST1, GALNT1, GALNT2, GALNT7, GBP5, GCA, GDAP2, GLA, GMIP, GNA13, GNPTG, GOLGA3, GOLIM4, GOLPH3L, GOLT1B, GORASP1, GPX8, GRK2, GSDME, GTPBP4, GUSB, H1-3, H2AC21, HCK,
HCLS1, HDLBP, HK2, HK3, HM13, HMGA1, HMGB2, HP, HPR, HSCB, HSP90B1, HSP90B2P, HTRA1, HVCN1, IER3IP1, IFT27, IGFBP3, IGLL1, IGLL5, IGSF8, IL18, IL4I1, IL5RA, ILKAP, IMPDH1,
INHBC, INPP5D, INTS10, IPO11, IRAK4, IRF5, ISG20, ITGAM, ITGAX, ITGB2, JCHAIN, JPT1, KIAA1191, KIF21B, KIF2A, KIN, KMO, KRT14, KRT19, KRT2, KRT5, KRT9, LACTB, LBP, LBR,
LCK, LCP1, LCP2, LGALS1, LGALS3, LGALS3BP, LGALS9, LGALS9B, LGALS9C, LMAN1, LOX, LPCAT1, LPCAT2, LPXN, LRRC25, LSM14A, LSM4, LSP1, LTF, LYAR, LYN, M6PR, MAGED2, MAGT1, MAN2A2,
MANF, MAP1B, MAP3K3, MAP7D1, MAPK14, MARCKS, MBL2, MBOAT7, MCM3, MEPCE, MGAT1, MGAT2, MINDY1, MMP14, MMP9, MMRN1, MNDA, MPO, MPZL1, MRPL46, MRPS14, MS4A6A, MS4A6E, MSMO1, MSR1,
MSTO1, MTHFD1L, MXRA7, MXRA8, MYO1F, MYO1G, MYO9B, MZB1, NAA20, NADK, NAIP, NAMPT, NAP1L1, NAT14, NCEH1, NCF1, NCF1B, NCF1C, NCF2, NCF4, NCKAP1L, NDUFAF2, NDUFV3, NEB, NEFL,
NEU1, NNMT, NOB1, NONO, NOX3, NR3C1, NRP2, NSUN4, NUCB2, NUP50, NUP93, OAS2, OGFR, OLFM4, ORM1, ORM2, OSBPL3, OTUD6B, OTULINL, OXA1L, P2RX4, P3H1, P4HA1, P4HA2, P4HB,
PA2G4, PADI2, PAPSS2, PARP12, PARP14, PARP16, PARVG, PBXIP1, PCNA, PCNP, PDE4D, PDIA4, PES1, PGAM5, PGD, PHLDA3, PIK3CD, PITRM1, PLBD2, PLEK, PLEKHO2, PLG, PLOD1, PLOD2, PLOD3,
PLP2, PLS1, PLSCR1, PLTP, PLXNA1, PML, PMM2, PNMA2, PNPLA2, PON2, PPHLN1, PPIC, PPID, PPIL1, PPIP5K2, PPME1, PPP1R11, PPP1R18, PPP4C, PRKCB, PRKCD, PROS1, PRPF39, PRTN3, PSAT1,
PSENEN, PSME4, PSMG2, PSTPIP2, PTBP2, PTK2B, PTPRC, PTPRCAP, PTPRF, PTPRJ, PYCARD, PYCR1, PYCR2, PYHIN1, QSOX1, RAB15, RAB3A, RAB4A, RAB4B, RAC2, RANBP1, RARRES2, RASSF2, RBCK1, RBM10,
RCN1, RCN3, REEP5, REL, RER1, RFC2, RFC3, RGS19, RHBDF2, RHOG, RIN3, RIPK4, RMND5A, RNASE2, RNASE3, RNASET2, RNF114, RNF130, RPL12, RPL38, RPL7, RPLP1, RPS18, RPS19, RPS25,
RPS26, RPS26P11, RPS27L, RRAD, RRM1, RRP12, RRP9, RTF1, RTN1, RTN2, RTN3, RUNX1, S100A10, S100A4, S100A8, S100B, SASH3, SCAMP4, SDC2, SDHC, SEC14L2, SEC24D, SEC61B, SEC63, SEMA4B,
SERBP1, SERPINA3, SERPINB8, SERPINE1, SERPINF2, SF3B5, SFN, SH3BP1, SKAP2, SLC15A3, SLC15A4, SLC16A1, SLC16A3, SLC1A5, SLC25A19, SLC25A20, SLC25A3, SLC29A3, SLC2A14, SLC2A3, SLC30A6, SLC30A7, SLC35B1, SLC38A10, SLC39A11,
SLC43A3, SLC4A10, SLC4A2, SLC7A5, SLC9A1, SLC9A9, SLCO2B1, SLFN11, SLFN13, SLPI, SMC2, SMG8, SNW1, SPCS1, SPCS2, SPECC1, SPP1, SRPK1, SRPRB, SRPX2, SSR1, SSR3, SSRP1, STARD3NL, STAT1,
STAT2, STEAP3, STIM1, STK26, STK39, STT3A, STT3B, STX11, SYK, SYNGR2, TACO1, TAF7, TAF9, TAOK3, TARS2, TBC1D2, TBCB, TBK1, TBL2, TCIRG1, TCOF1, TECR, TFRC, TGFBI, THBS3,
THEMIS2, TIMM44, TLR2, TM9SF3, TMCO1, TMED3, TMED9, TMEM101, TMEM11, TMEM165, TMEM167A, TMEM198, TMEM214, TMEM259, TMEM50A, TMEM50B, TMEM65, TMEM87A, TMEM87B, TMSB10, TMSB4X, TNC, TNFAIP2, TNIK, TNPO3,
TOR1AIP2, TP53I11, TPD52L2, TPST2, TRABD, TRAFD1, TRAPPC5, TRIM65, TRIM9, TRIP4, TRMT2A, TTC13, TTC39A, TTC39C, TTC5, TTI1, TXLNA, TXNDC12, TXNDC5, UBAC2, UBE2J1, UBE2O, UCHL1, UFC1, UGDH,
UNC13D, USP39, UTP6, VAC14, VAV1, VKORC1, VKORC1L1, VMA21, VNN1, VSIG4, VTN, WDFY4, XPNPEP3, XPO6, XPOT, XRN2, XTBD1, YBX1, YBX3, YDJC, YIPF3, YIPF6, ZAP70, ZC3H15, ZC3H7A,
ZFPL1, ZMPSTE24, ZRANB2
